Organism: Homo sapiens
Source: Enrichr library MAGMA Drugs and Diseases
Set type: genes mapped to variants associated with a trait
Resource: https://github.com/nybell/drugsets/tree/main/DATA/GENESETS

Genes (14):
ABCB1, CACNA1C, CACNA1D, CACNA1F, CACNA1S, CACNA2D1, CACNB2, CFTR, CYP3A4, GMNN, LEP, MAPT, MYO9B, NR3C2

Set: Felodipine
